# PMC7105577 F2

Organism: Homo sapiens
Source: Enrichr library PFOCR Pathways 2023
Set type: genes read from a pathway figure of a published paper
Resource: https://pfocr.wikipathways.org/

Genes (19):
- AK1 (adenylate kinase 1)
- ALK (ALK receptor tyrosine kinase)
- APC (APC regulator of Wnt signaling pathway)
- AXIN2 (axin 2)
- DKK1 (dickkopf Wnt signaling pathway inhibitor 1)
- FAT4 (FAT atypical cadherin 4)
- FOS (Fos proto-oncogene, AP-1 transcription factor subunit)
- GAB1 (GRB2 associated binding protein 1)
- GRB2 (growth factor receptor bound protein 2)
- GSK3B (glycogen synthase kinase 3 beta)
- JUN (Jun proto-oncogene, AP-1 transcription factor subunit)
- LATS1 (large tumor suppressor kinase 1)
- LATS2 (large tumor suppressor kinase 2)
- MST1 (macrophage stimulating 1)
- SFRP1 (secreted frizzled related protein 1)
- SMAD2 (SMAD family member 2)
- SMAD3 (SMAD family member 3)
- SMAD4 (SMAD family member 4)
- TAFAZZIN (tafazzin, phospholipid-lysophospholipid transacylase)

Study: PMC7105577
